Organism: Homo sapiens
Source: Harmonizome dataset CTD Gene-Chemical Interactions
Set type: chemical
Association: gene-chemical associations by manual literature curation
Measurement: association by literature curation

Genes (19):
SLC6A4, PARP1, DBH, TAAR1, HTR1B, POMC, CAT, ABCC2, HTR2C, SREBF1, PRL, SREBF2, CYP2C19, NTRK2, SLC32A1, CASP3, CYP3A4, CYP2D6, CREB1

Gene set: Citalopram
A racemate comprising equimolar amounts of (R)-citalopram and its enantiomer, escitalopram. It is used as an antidepressant, although only escitalopram is active. (Chemical Entities of Biological Interest Ontology, CHEBI_3723)
Link: http://ctdbase.org/detail.go?type=chem&acc=D015283
